BNC2 (basonuclin zinc finger protein 2)
Homo sapiens, ChEA3 tissue library, heart

Content: genes co-expressed with the factor in samples of this tissue

Co-expressed genes (300):
MYO5A, CASP6, SCAI, TEX10, SLC9A2, ZNF484, POFUT2, UTP6, CEP57L1, FNBP1P1, FLT3, MTND4P21, TERF1P2, VWA3B, CTSLP2, RHAG, SYT2, ITGAL, PGBD5, ZNF148, SOCS6, NCALD, SDCBP, PLBD1, AOC3,
ADGRL1, PLEKHB2, ANKRD33B, MORC4, PPM1F, GPR161, CREBRF, CENPA, HBD, SUCLA2, SFXN2, TARDBP, EMP2, ADD3, FOS, HUS1, ATXN3, FTO, PCID2, DNAJC10, PTPN11, APLP2, RBM22P1, PA2G4P3, HSPA8P6,
RP11-1042B17.2, SLAMF6P1, AC017028.1, RP11-259P15.4, SALL4P7, FGF6, NEDD4, MYH8, GARIN6, AC096664.2, MYF5, KRT18P62, ARX, LBX1, CALML6, LRRC30, SIX1, ARPP21, MYOM3, PPP1R27, PHKA1P1, CACNG1, ITIH6, TBX15, MYL11,
PPDPFL, MYH2, IGFN1, AMPD1, MYH1, MYBPC2, TMOD4, CLCN1, MYF6, ATP2A1, TNNI2, CACNA1S, MYL1, AGBL1, BOLL, TNNC2, SMTNL1, MYBPC1, NEB, PADI2, MYLK2, DUSP29, CIMIP2B, PRKAG3, RYR1,
KRT17P4, RP11-390M11.1, TP63, NOS1, STAC3, ART1, PFKFB1, SLC8A3, RP11-46I8.4, CHRND, PRKCQ, SH2D1B, UNC13C, LRRC3B, FLT1P1, UCP3, MRPS21P7, SLC36A2, DIRAS2, ATP2B2, ALX4, RBM20, FLYWCH1P1, NEURL1, SCN4A,
CDHR4, BIN1, KERA, RPS27P1, FHL3, MYH3, MYOZ1, CA3, SNRPGP4, KLHL40, CHRNA10, TMEM52, DEPTOR, MSTN, USP6, TMEM233, RP5-966M1.6, RP11-730A19.5, AGMAT, MYH15, FBP2, SHROOM2P1, RP11-18B3.3, ADCY2, KIAA0408,
PLCD4, CDH20, GS1-410F4.5, ZIC4, RPL17P40, TNNT3, DDIT4L, AF121897.4, HNRNPA1P66, VIM2P, ASB5, RP11-1042B17.4, KCNA7, KLF4P1, AC013439.4, RP11-345K20.2, CASTOR3P, PAX7, MYOZ3, ANKRD23, RPL39P28, SUMO2P14, MFSD1P1, FAM181A, ADARB2,
RPL18AP3, CTD-2540L5.9, SLN, BEST3, SERBP1P6, ATP1B4, ELOCP33, SLC38A4, RP11-528A10.2, CCNB1IP1P1, SIX4, RP11-1042B17.1, RACK1, BCL9P1, MYOD1, AC109829.2, OR6W1P, RP5-1087E8.2, YIPF7, HNRNPA1P70, APOL5, SNAP23P1, VGLL2, TRIM72, DENND2C,
OR5BJ1P, KRT42P, RP11-5N19.3, RFPL4AP3, TMCO2, AP002530.2, RP3-334F4.2, AC079780.3, RP11-328L11.1, DDX11L8, AWAT1, UBE2V2P4, CTC-224D3.1, ITGB6, HTR3E, RCC2P7, RPS2P46, DPPA3P2, RP11-50B3.1, STH, STAG3, RBPMSLP, NRBF2P2, RP11-369K17.2, RP11-259G18.2,
AC109344.1, KRTAP9-6, MYOT, CCNL2P1, DGAT2L6, RP11-408I18.9, RP3-340B19.5, AMZ2P2, RHOBTB1, OR10AD1, CXCR6, SDAD1P4, RP11-511B23.4, CCR9, SYCP1, TMA16P2, RP11-107K17.2, IAPP, KNOP1P4, RP11-166O4.4, ACTN3, HMGB1P46, RNF152P1, MT1P3, RP11-467I20.4,
AC000081.2, RP11-428I12.1, PAX3, RP1-28C20.1, SLC25A15P5, EFCAB14P1, CASTOR2, RP11-368J22.2, AC006335.11, BRI3P1, OR1L6, FRG2B, RP11-1212A22.8, CACNB1, SETP6, TSPYL6, RP11-212F11.1, RYR3, IGHVII-28-2, TNNT1, RP11-759F5.1, MTCO1P39, MYOG, AC069542.1, RP11-326L17.1,
RP11-228G3.1, RP11-1236K1.8, RP11-345I18.1, CH17-78J1.1, TAF9BP2, H3P26, RBMY2OP, RP11-486O13.3, RP4-687K1.2, BP-2168N6.1, RP11-64K10.1, NDUFB4P2, RPL21P122, RPL13AP5, RPL23AP72, HNRNPA1P17, RP11-451H23.1, BNIP3P26, RP11-530N7.2, ACTR3BP2, GBX1, BICC1, PSMD10P2, SMARCE1P5, RP11-41L14.1
